Chromosome 14
Rattus norvegicus, miEAA, miRBase Chromosomes precursor

microRNAs (8):
- rno-mir-193b
- rno-mir-216a
- rno-mir-216b
- rno-mir-217
- rno-mir-218a-1
- rno-mir-218b
- rno-mir-328b
- rno-mir-6321
